Organism: Candida tropicalis MYA-3404
Source: Gene Ontology annotations
Aspect: biological process
Evidence codes: IEA electronic annotation

Genes annotated directly (3):
- MNT2 (alpha-1,2-mannosyltransferase KRE2): acts upstream of or within, IEA
- MNT1 (alpha-1,2-mannosyltransferase KTR1): acts upstream of or within, IEA
- RAS1 (Ras family GTPase): acts upstream of or within, IEA

Further genes annotated to more specific terms (12):
- NMD5 (Nmd5p)
- CEK1 (mitogen-activated serine/threonine-protein kinase)
- GOA1 (Goa1p)
- NCE103 (carbonate dehydratase)
- PHO84 (phosphate transporter)
- SCH9 (serine/threonine protein kinase)
- MAD2 (spindle checkpoint protein)
- BRG1 (GATA-type transcription factor BRG1)
- RCA1 (Rca1p)
- FAS2 (trifunctional fatty acid synthase subunit)
- RIM101 (alkaline-responsive transcriptional regulator)
- HSP70 (Hsp70 family chaperone)

GO term: symbiont-mediated perturbation of host defenses
A process in which a symbiont alters or subverts the normal execution of a host organism's defense response. The host defense response is mounted by the host in response to the presence of the symbiont. The host is defined as the larger of the organisms involved in a symbiotic interaction.
Identifier: GO:0030682
Synonyms: mitigation of host defenses by symbiont; perturbation of host defenses by symbiont
Parent terms: is a symbiont-mediated response to host defenses
Child terms with annotated genes: symbiont-mediated suppression of host defenses (5); symbiont-mediated perturbation of host phagocytosis (7); symbiont-mediated perturbation of host resistance gene-dependent defense response (4)
